15572690-SuppTable5b
Mus musculus, Enrichr library GeneSigDB

Study: PMID:15572690
Set type: gene signatures transcribed from tables of published papers
Resource: https://pubmed.ncbi.nlm.nih.gov/22110038/

Genes (51):
E2f8, Mrps24, Tmem208, Smc4, Fmnl1, Rps16, Wnk1, Polr2a, Top2b, Cox17, Fam76b, Was, Atp5mj, Micos10, Golga4, BC005537, Grb2, Ythdc1, Cox7c, Ciao1, Atp2a3, Pcbd2, Antkmt, Sfpq, Ndufs6,
Arid1a, Ubr4, Ganab, Micos13, Snrpd2, Foxm1, Sem1, Sptbn1, Smarca2, Hivep1, Fbxw11, Sec31a, Eif4g1, Cited2, Cltc, Ddx17, Apaf1, Zfp746, Rps11, Dpm3, Mapk14, Wsb1, Diaph1, Ero1b, Foxp1,
Fmc1
